Organism: Rattus norvegicus
Source: Gene Ontology annotations
Aspect: molecular function
Evidence codes: IBA biological aspect of ancestor; IEA electronic annotation; ISO sequence orthology; ISS sequence or structural similarity

Genes annotated directly (1):
- Thtpa (thiamine triphosphatase): enables, IEA; ISS; IBA; ISO

GO term: thiamine triphosphate phosphatase activity
Catalysis of the reaction: H2O + thiamine triphosphate = thiamine diphosphate + H+ + phosphate.
Identifier: GO:0050333
Parent terms: is a pyrophosphatase activity
